Transcription factor: Stfa1 (stefin A1)
Species: Mus musculus
Database: TFLink, small- and large-scale evidence

Targets (456):
Caprin1, Slc19a1, Sigmar1, Akr1b10, Als2cl, Pfn4, Slf2, Ciapin1, Zfp266, Mtnap1, Narf, Dgkd, Emc8, Gapdh, Dedd2, Stxbp3, Cyp4f14, Rtn4ip1, Shoc2, Acbd5, Zfp961, Idh1, Letmd1, Arhgap23, Ptpa,
Nr1d1, Atp5mc3, Igsf9, Calu, Gm27021, Ppp1cc, Eif4a1, C1qtnf3, Smox, Xylb, Furin, Amacr, Ndrg2, Nadk, Tsc22d4, Bptf, Cyth1, Serpinb1a, Smim8, Gemin4, Eif4e, Nfkbid, Tmem160, Bace2, Pcolce,
Pptc7, Igfbp2, Gadd45gip1, Nfib, Prmt8, Fkbp2, Fxr1, Mknk2, St6gal1, Prep, Nedd4, Psmb3, Itgb3bp, Nfe2l1, Pld3, Coq9, Pdzd7, Cfap157, Capns1, Rras2, Triobp, Stard5, Gcnt7, Atf4, Crat,
Ncor2, Pak1ip1, Il12a, Map4, Ppcs, Lpcat3, Zfp526, Vps13c, Eci2, Epn2, AA986860, Kri1, Zfp385c, Clcf1, BC025920, Aldoa, Slc10a5, Defb45, Lrrk2, Gm38303, Plekhj1, Nr2f6, Mrpl39, Fastk, Slc35h1,
Etfa, Spag9, Ccnl1, Ppib, Dnm3, Rpl21, Efcc1, Tia1, Tomm40l, Elovl5, Oat, Eif4h, Mt1, Thsd7a, Ilrun, Ctnna3, Smad3, Sergef, Grcc10, Ciao3, Comtd1, Mycbp, Slc27a5, Thra, Ube3a,
Ankrd24, Epg5, Abhd3, Cyp2u1, U2surp, Tspan18, Cmpk1, Magi3, Tmem37, Ndufb6, Clec2d, Snx29, Gm28372, Rapgef1, Rfc4, Lrch4, Aspscr1, Casp16, Lin7b, Gtf2i, Cyp24a1, Sdhd, Capzb, Sgk1, Dnajc11,
Gm6133, Tmem161b, Cryge, Pimreg, Bcl3, Nqo2, Atp5pf, Larp1, Macroh2a1, Itsn1, Atp5mg, Ogdh, Tmie, Tmem222, Wnt5b, Akap10, Hif1an, Nadsyn1, Gpcpd1, Fkbp8, Hspa8, Khdrbs3, Tmem50a, Rasgrp2, Mrtfa,
Dph3, Kxd1, Tle5, Krit1, Tpcn2, Atp10d, Plekha7, Klf16, Lysmd2, Akap1, Aco2, Swi5, Hdac5, Pafah2, Ndufa10, Rsad1, Evi5, Psmc3ip, Rdh13, Git1, Nf1, Me3, Afg3l1, Tbc1d32, Slc4a3,
Ptms, Abr, Aptx, Ugt1a6b, Pomp, Phf5a, Asf1b, Whamm, Rgs11, Camk2d, Pomt1, Cox20, Ppp2r5b, Cyp2f2, Cbfa2t2, Saxo1, Atp5f1b, Rbm25, Hspa1a, Ca2, Fam131c, Dnaaf2, Morc3, Slc31a2, Tpm3,
Ik, Atp2a2, Tns1, Pou2af3, Ndufb5, Fam120a, Dbil5, Ctdspl, Luc7l, Sord, Cemip, Kmt2e, Acacb, Snx14, Cacng3, Cfl2, Gm42957, Nploc4, St6galnac4, Rhobtb1, Camsap1, Uqcr10, Mnmip1, Msi2, Grwd1,
Pspc1, Col22a1, Tnnt1, Dux, Rnf182, Cfap126, Ldhb, Fxyd1, Mtrf1l, Tor1aip1, St6galnac6, Ppia, Trmt1, Aifm3, Prdm11, Spaar, Fam78a, Lgmn, Rab4b, Zmynd12, Arid1b, Vim, Spata2l, Dhx32, Rnf10,
Zfp710, Wsb2, Slc29a1, Pi4kb, Zmat5, Cerk, Faxdc2, Anxa3, Cdk4, Med28, Hspa9, Prr7, Nenf, Klhdc7a, Khk, Edrf1, Zfp280b, Drc8, Dhps, Rnf44, Pgap6, Mta2, Kif1b, Ankib1, Serpina5,
Zfand5, Psme1, Septin6, Timm8b, Ghr, Fam234b, Otulin, Zfr2, Esrra, Mbnl1, Psmd13, Dhcr7, Fggy, Ube2j2, Snx3, Zbtb12, Slc75a1, Pgk1, Ca8, Plaat1, Sf3a2, Med7, Sgk3, Dgcr8, Klk1b24,
Zfp933, Trp53inp2, Hectd1, Sag, Nr0b2, Ogt, Slc5a6, Gsta3, Rmnd5a, Sh2b1, Anpep, Fam193a, Alkbh7, Alpl, Got1, A730049H05Rik, Gabpa, Gba1, Ftsj1, Timm10, Blm, As3mt, Slc45a4, Commd5, Sorbs3,
Tango2, Ppp1r12b, Bicdl1, Ei24, Mob1b, Cdk15, Plec, Rnasel, Faah, Klk1b8, Tcea2, Zfp617, Inpp4a, Irag2, Mrpl12, Rnf213, Anapc4, Zfp184, Tinagl1, Star, Tfrc, Zfp768, Dtd2, H6pd, Grep1,
Manf, Fndc7, Gm10190, Ywhag, Ccdc57, Mrpl47, Naca, Tcf4, Macf1, Znrd2, Dhcr24, Prex1, C3, Fkbp5, Fbxo21, Pcyt2, Galt, Gpx4, Gckr, Micos10, Ephx1, Suds3, Kiaa0895, Timp3, Mapk1,
Chd8, Rexo1, Kmt5b, Abca1, Emc4, Ccnl2, Slc25a10, Ktn1, Htr4, Bard1, Mllt11, Smim12, Rnase13, Bhmt, Src, 1600014C23Rik, Smarcb1, B3galnt2, 2200002J24Rik, Ccne1, Islr2, Ndufs7, Folr1, Mapk9, Tyrp1,
Slc36a4, Mef2c, H13, Mpc1, Dnmt3a, Cox8a, Arhgap22, 1700020A23Rik, Fam162a, Rcbtb1, Rpa1, Mrap, Sema4b, Tnfaip2, Slc25a39, Oxnad1, Vps33a, Nupr1, Sec14l4, Fam81a, Coro1c, Atpaf1, Sirt2, Mkrn1, Traip,
Cdv3, Hspa1l, Qrsl1, Itgax, Pex11b, Uck1
